MADS box domain binding
Homo sapiens, Gene Ontology annotations

Binding to a MADS box domain, a protein domain that encodes the DNA-binding MADS domain. The MADS domain binds to DNA sequences of high similarity to the motif CC[A/T]6GG termed the CArG-box. MADS-domain proteins are generally transcription factors. The length of the MADS-box is in the range of 168 to 180 base pairs.

Identifier: GO:0097162
Parent terms: is a protein domain specific binding
Aspect: molecular function
Evidence codes: IEA electronic annotation

Genes annotated directly (1):
- NKX3-1 (NK3 homeobox 1): enables, IEA
